# periodontitis

Organism: Xenopus tropicalis
Source: Alliance of Genome Resources disease annotations
Evidence codes: IEA electronic annotation

A periodontal disease characterized by progressive destruction of the tooth-supporting apparatus including clinical attachment loss, alveolar bone loss, periodontal pocketing, and gingival bleeding, that is associated with inflammation and dysbiotic plaque biofilms.

Associated genes (60):
- dsg1 (desmoglein 1): marker via orthology, IEA based on DSG1 (Hsa)
- ppara (peroxisome proliferator activated receptor alpha): implicated via orthology, IEA based on Ppara (Rno)
- cyp1a1 (cytochrome P450 family 1 subfamily A member 1): implicated via orthology, IEA based on CYP1A1 (Hsa)
- mmp13l (matrix metallopeptidase 13 (collagenase 3) like): marker via orthology, IEA based on Mmp13 (Rno)
- mmp9.2 (matrix metallopeptidase 9 gene 2): implicated via orthology, IEA based on Mmp9 (Rno)
- mme (membrane metalloendopeptidase): marker via orthology, IEA based on MME (Hsa)
- ripk3l (receptor interacting serine/threonine kinase 3-like, gene 1): marker via orthology, IEA based on RIPK3 (Hsa)
- cldn1 (claudin 1): marker via orthology, IEA based on Cldn1 (Rno)
- il6 (interleukin 6): implicated via orthology, IEA based on IL6 (Hsa)
- ltc4s.2 (leukotriene C4 synthase, gene 2): marker via orthology, IEA based on Ltc4s (Rno)
- pdcd1 (programmed cell death 1): marker via orthology, IEA based on Pdcd1 (Rno)
- brinp3 (bone morphogenetic protein/retinoic acid inducible neural-specific 3): implicated via orthology, IEA based on BRINP3 (Hsa)
- fmod (fibromodulin): marker via orthology, IEA based on FMOD (Hsa)
- gnrh1 (gonadotropin releasing hormone 1): implicated via orthology, IEA based on GNRH1 (Hsa)
- cxcl8b.2 (C-X-C motif chemokine ligand 8b gene 2): marker via orthology, IEA based on Cxcl2 (Rno)
- itgb2 (integrin subunit beta 2): marker via orthology, IEA based on ITGB2 (Hsa)
- cd14 (CD14 molecule): marker via orthology, IEA based on Cd14 (Rno)
- postn (periostin, osteoblast specific factor): marker via orthology, IEA based on Postn (Rno)
- il1b (interleukin 1 beta): marker via orthology, IEA based on IL1B (Hsa), Il1b (Rno)
- cd274 (CD274 molecule): marker via orthology, IEA based on Cd274 (Rno)
- ltc4s (leukotriene C4 synthase, gene 1): marker via orthology, IEA based on Ltc4s (Rno)
- gstm1 (glutathione S-transferase mu 1): implicated via orthology, IEA based on GSTM1 (Hsa)
- LOC100489735 (matrix metalloproteinase-18): marker via orthology, IEA based on Mmp3 (Rno)
- met (MET proto-oncogene, receptor tyrosine kinase): marker via orthology, IEA based on Met (Rno)
- tlr3 (toll like receptor 3): marker via orthology, IEA based on TLR3 (Hsa)
- app (amyloid beta precursor protein): marker via orthology, IEA based on APP (Hsa)
- LOC100485927 (toll-like receptor 2 type-2): marker via orthology, IEA based on TLR2 (Hsa)
- bpi (bactericidal permeability increasing protein (provisional)): marker via orthology, IEA based on Lbp (Rno)
- adrb1 (adrenoceptor beta 1): implicated via orthology, IEA based on ADRB1 (Hsa), Adrb1 (Rno)
- nampt (nicotinamide phosphoribosyltransferase): marker via orthology, IEA based on Nampt (Rno)
- cxcl8a.2 (C-X-C motif chemokine ligand 8a gene 2): marker via orthology, IEA based on Cxcl2 (Rno)
- mmp1 (matrix metallopeptidase 1): marker via orthology, IEA based on MMP1 (Hsa) | implicated via orthology, IEA based on MMP1 (Hsa)
- vip (vasoactive intestinal peptide): implicated via orthology, IEA based on Vip (Rno)
- tlr9 (toll like receptor 9): marker via orthology, IEA based on TLR9 (Hsa)
- dsc3 (desmocollin 3): marker via orthology, IEA based on DSC1 (Hsa)
- LOC100491547 (matrix metalloproteinase-18): marker via orthology, IEA based on Mmp3 (Rno)
- esr1 (estrogen receptor 1): implicated via orthology, IEA based on ESR1 (Hsa)
- hmgb1 (high mobility group box 1): marker via orthology, IEA based on Hmgb1 (Rno)
- ccr2 (chemokine (C-C motif) receptor 2): marker via orthology, IEA based on CCR2 (Hsa)
- bpil (bactericidal permeability increasing protein like): marker via orthology, IEA based on Lbp (Rno)
- tnf (tumor necrosis factor): marker via orthology, IEA based on Tnf (Rno)
- il10 (interleukin 10): implicated via orthology, IEA based on IL10 (Hsa) | marker via orthology, IEA based on Il10 (Rno)
- ntrk1 (neurotrophic receptor tyrosine kinase 1): marker via orthology, IEA based on Ntrk1 (Rno)
- cd40lg (CD40 ligand (TNF superfamily, member 5, hyper-IgM syndrome)): marker via orthology, IEA based on CD40LG (Hsa)
- LOC100491214 (matrix metalloproteinase-18): marker via orthology, IEA based on Mmp3 (Rno)
- tlr2 (toll like receptor 2): marker via orthology, IEA based on TLR2 (Hsa)
- kcnk1 (potassium channel, two pore domain subfamily K, member 1): implicated via orthology, IEA based on KCNK1 (Hsa)
- vdr (vitamin D receptor): implicated via orthology, IEA based on VDR (Hsa)
- LOC100490663 (receptor-interacting serine/threonine-protein kinase 2): marker via orthology, IEA based on RIPK3 (Hsa)
- cxcl12 (C-X-C motif chemokine ligand 12): marker via orthology, IEA based on CXCL12 (Hsa)
- rac2 (Rac family small GTPase 2): marker via orthology, IEA based on RAC2 (Hsa)
- ripk3l.2 (receptor interacting serine/threonine kinase 3-like, gene 2): marker via orthology, IEA based on RIPK3 (Hsa)
- LOC105946938 (interleukin-1 beta-like): marker via orthology, IEA based on IL1B (Hsa), Il1b (Rno)
- nes (nestin): marker via orthology, IEA based on NES (Hsa)
- mmp2 (matrix metallopeptidase 2): marker via orthology, IEA based on MMP2 (Hsa), Mmp2 (Rno) | implicated via orthology, IEA based on Mmp2 (Rno)
- dab2ip (DAB2 interacting protein): implicated via orthology, IEA based on DAB2IP (Hsa)
- cxcr4 (C-X-C motif chemokine receptor 4): marker via orthology, IEA based on CXCR4 (Hsa)
- vcam1 (vascular cell adhesion molecule 1): marker via orthology, IEA based on Vcam1 (Rno)
- prtn3 (proteinase 3): implicated via orthology, IEA based on ELANE (Hsa)
- bpi5 (bactericidal permeability increasing protein 5): marker via orthology, IEA based on Lbp (Rno)

Further genes annotated to more specific terms (17):
apcs.2, LOC100488106, crp.1, ppia, apcs.3, tnfrsf11b, il1r2, c1rl, c1r, ciita, crp.2, gstt1, tbx21, ctsc, col1a1, cxcr2, c1s

Identifier: DOID:824
Synonyms: chronic pericementitis; pericementitis
Parent terms: is a bacterial infectious disease; is a periodontal disease
Child terms with annotated genes: Ehlers-Danlos syndrome periodontal type 1 (2); Ehlers-Danlos syndrome periodontal type 2 (1); aggressive periodontitis (16); periapical periodontitis (6)
